microRNA set: regulation of hormone biosynthetic process (GO:0046885)
Species: Mus musculus
Database: miEAA, GO Annotations indirect mature

microRNAs (3):
- mmu-miR-329-3p
- mmu-miR-362-3p
- mmu-miR-466q
